X-linked severe combined immunodeficiency
Danio rerio, Alliance of Genome Resources disease annotations

A severe combined immunodeficiency that is a X-linked SCID that has material basis in mutations in genes encoding common gamma chain proteins shared by the interleukin (IL-2,4,7,9,16 and21) receptors resulting in a non-functional gamma chain, defective interleukin signalling, minimal or ascent T- and NK cells and non-functional B-cells.

Identifier: DOID:0060013
Synonyms: gamma chain deficiency; IMD4; Immunodeficiency 4; SCIDX; SCID-X1; SCIDX1
Parent terms: is a X-linked recessive disease; is a severe combined immunodeficiency
Evidence codes: IEA electronic annotation

Associated genes (2):
- il2rgb (interleukin 2 receptor subunit gamma b): implicated via orthology, IEA based on IL2RG (Hsa), Il2rg (Mmu), Il2rg (Rno)
- il2rga (interleukin 2 receptor subunit gamma a): implicated via orthology, IEA based on IL2RG (Hsa), Il2rg (Mmu), Il2rg (Rno)
